Organism: Homo sapiens
Source: Alliance of Genome Resources disease annotations
Further genes annotated only to more specific terms: 323
Evidence codes: IAGP association of genotype and phenotype

Associated genes (1):
- SHANK3 (SH3 and multiple ankyrin repeat domains 3): implicated, IAGP PMID:12920066

Disease: chromosomal disease
A genetic disease that has material basis in extra, missing, or re-arranged chromosomes.
Identifier: DOID:0080014
Synonyms: Autosomal Chromosome Disorder; autosomal chromosome disorders; Chromosomal Disorder; chromosomal disorders; Chromosome Abnormality Disorder; Chromosome Abnormality Disorders
Parent terms: is a genetic disease; is a Congenital Abnormalities
Child terms with annotated genes: chromosomal duplication syndrome (59); autosomal dominant intellectual developmental disorder type FRA12A (1); mosaic variegated aneuploidy syndrome (7); Sotos syndrome (3); deafness, dystonia, and cerebral hypomyelination (1); Cornelia de Lange syndrome (11); Prader-Willi syndrome (9); Silver-Russell syndrome (5); branchiootorenal syndrome (8); Angelman syndrome (4); holoprosencephaly (22); Beckwith-Wiedemann syndrome (5); Sex Chromosome Disorders (23); Chromosome Deletion (181)
